# single-strand break-containing DNA binding

Organism: Candida parapsilosis CDC317
Source: Gene Ontology annotations
Aspect: molecular function
Evidence codes: IEA electronic annotation

Binding to damaged DNA containing single-strand breaks (SSBs).

Genes annotated directly (1):
- CPAR2_802060 (uncharacterized protein): enables, IEA

Identifier: GO:1990165
Synonyms: single-strand break-containing damaged DNA binding; SSB-containing DNA binding
Parent terms: is a damaged DNA binding
